# SOLCITINIB

Organism: Homo sapiens
Source: DGIdb

Targets (4):
- JAK1 (Janus kinase 1): inhibitor; ChEMBL, GuideToPharmacology
- JAK2 (Janus kinase 2): inhibitor; GuideToPharmacology
- JAK3 (Janus kinase 3): inhibitor; GuideToPharmacology
- TYK2 (tyrosine kinase 2): inhibitor; GuideToPharmacology
